# SPI1 (Spi-1 proto-oncogene) (part 8 of 12)

Organism: Homo sapiens
Source: UniBind robust binding sites
Method: ChIP-seq peaks with a well-placed motif match, within 1000 bases of a transcription start site; from most of the collection's experiments

Genes with a site, most supported first, continued:
OR8H2, PRG2, RN7SL605P, MIR130A, ENSG00000254601, ENSG00000290884, ENSG00000288788, FAM111A-DT, LOC100422399, LOC102723575, STX3, LINC00301, LINC02954, VWCE, LOC105369329, SCGB2A2, ENSG00000255213, AP003306.2, B3GAT3, SNORD22, FLRT1, AP000721.2, VEGFB, AP001453.1, CATSPERZ,
LOC105369344, AP000769.6, KCNK7, AP5B1, CTSW, PPP1CA, GSTP1, PPP6R3, ANO1, AP003555.2, KRTAP5-14P, LOC105369376, P2RY2, LOC124902709, LOC100419713, ENSG00000256189, ACER3, ENSG00000254988, ENSG00000255311, CCDC89, RNU6-560P, HNRNPCP8, TMEM135, ENSG00000279299, ENSG00000255547,
RPL21P96, ENSG00000254811, PPP2R1B, RPS6P16, LINC02762, LINC02764, SIK3, AP000936.1, TAGLN, IL10RA, AP001267.4, ENSG00000263873, THY1, NECTIN1, SNORD14E, SNORD14C, SNORD14D, CLMP, SCN3B, PATE3, NAP1L1P1, GSEC, ENSG00000279711, AP000911.1, GLB1L3,
ENSG00000256948, FKBP4, AC005841.1, AC005865.2, ENSG00000291189, CD27, CD4, P3H3, RNU7-1, GPRC5D-AS1, LMO3, ENSG00000256287, AC008250.2, SSPN, TM7SF3, AC092747.1, AC009509.2, CAPRIN2, ENSG00000291250, RNU6-494P, LINC02963, KIF21A, SLC2A13, ZCRB1, ENSG00000257164,
LINC02402, ENSG00000240759, RPL21P101, SLC38A2-AS1, TMEM106C, KANSL2, AC117498.1, ENSG00000271547, WNT1, PRPH, LARP4, OR7E47P, ENSG00000257137, LINC00592, ENSG00000258071, ENSG00000257808, SP7, LOC100419830, LINC03234, LOC100240735, COPZ1, AC009779.5, ITGA7, AC025162.1, SUOX,
NABP2, SPRYD4, ENSG00000285528, NXPH4, MIR616, TSPAN31, LRIG3, LRIG3-DT, AC108721.1, RXYLT1, XPOT, AC025262.4, WIF1, LINC02425, LINC02420, DYRK2, ENSG00000256917, ENSG00000256664, BEST3, ENSG00000258064, ENSG00000257364, KCNC2, MIR618, ENSG00000258179, RLIG1,
LOC100420011, KITLG, LOC105369885, RNU7-120P, POC1B-GALNT4, LUM, DCN, ENSG00000274647, AC126175.2, ENSG00000289605, SOCS2-AS1, CCDC38, ENSG00000283422, RNU6-172P, ENSG00000257681, HCFC2, RIC8B, ENSG00000257545, TMEM263, LOC124900324, ENSG00000256262, ACACB, ATXN2-AS, DTX1, SNRPGP18,
ENSG00000286493, PSMD9, ENSG00000256950, AC069503.4, ENSG00000280120, MPHOSPH9, MTRFR, AC068790.4, AC068790.7, CCDC92, LOC105370047, LINC02372, LOC105370061, AC079949.2, SFSWAP, MMP17, ZMYM5, AL355001.2, LINC01072, MIR2276, SHISA2, RNF6, AL138966.2, ENSG00000223782, ENSG00000122043,
AL353648.1, AL138708.1, N4BP2L1, KL, AL139383.1, RFC3, KBTBD6, KBTBD6-DT, NAA16, NRAD1, SMIM2-AS1, SERP2, TSC22D1-AS1, ERICH6B, RCBTB2, RNY1P6, PCDH17, ENSG00000214281, DACH1, ENSG00000227952, ENSG00000251715, ENSG00000223458, AC001226.1, LOC124903185, ENSG00000288038,
ENSG00000225530, KRT18P27, AL354811.2, AL353581.1, MIR623, CLYBL, LRTM3, ENSG00000289010, F10-AS2, ENSG00000229723, OR11K2P, OR4N1P, ENSG00000290703, ENSG00000238344, LOC107984643, ENSG00000256385, TRAJ38, TRAJ37, RBM23, ENSG00000237054, PRMT5, ENSG00000240131, ENSG00000290642, DHRS1, NOP9,
G2E3-AS1, RPL27P1, AL355112.1, INSM2, FOXA1, TTC6, CLEC14A, LOC112268136, POLE2, KLHDC2, ENSG00000282885, NIN, AL133485.3, LOC124900346, FERMT2, ATG14, AL132989.1, DAAM1, ENSG00000258411, PPP1R36, ENSG00000258629, PLEK2, PLEKHH1, VTI1B, ENSG00000258466,
AL133313.1, ACTN1-DT, LOC100419503, AF111169.2, NRXN3, AF099810.1, ENSG00000242163, RNU6-835P, AL133279.2, RNU4-92P, CCDC88C-DT, FBLN5, RIN3, AL132990.1, ENSG00000287111, ENSG00000259059, ENSG00000258560, MIR494, MIR1193, AL137779.1, ENSG00000259515, RNU4-68P, ENSG00000270591, CEP170B, JAG2,
IGHV1-24, IGHV4-55, ENSG00000274347, WHAMMP4, LINC02352, KLF13, LOC105370759, ENSG00000259280, LINC02915, GPR176, GPR176-DT, ENSG00000137843, ANKRD63, RMDN3, ENSG00000259405, AC020661.4, OIP5-AS1, TTBK2, EPB42, TGM5, TGM7, AC009852.1, MIR1282, WDR76, FBN1,
FBN1-DT, GALK2, COPS2, AC010999.1, ALDH1A2, AC092756.1, AC009560.1, ENSG00000259459, PIF1, IGDCC4, ENSG00000260007, ENSG00000260602, ENSG00000273851, ENSG00000259215, ENSG00000275527, SCAMP2, COX5A, RPP25, RPL36AP45, AC105020.1, MIR3713, PEAK1, LINGO1-AS3, CIB2, CHRNB4,
AC022558.2, ENSG00000254779, LOC105370947, NMB, ENSG00000259544, MFGE8, MIR5009, ENSG00000270322, AC091167.5, ZNF774, AC124248.2, ENSG00000258384, SCDAL, ENSG00000259341, ENSG00000279846, ADAMTS17, ENSG00000259205, LOC102723335, AC090907.3, CHSY1, SELENOS, PCSK6, PCSK6-AS1, FBXL16, RPUSD1,
CHTF18, AC009041.1, ENSG00000279930, CLCN7, MEIOB, NDUFB10, SNORA10, RPS2, ENSG00000255198, ENSG00000255513, SNORA78, PKD1, MIR3180-5, ELOB, AC092117.1, PRSS30P, ENSG00000289222, FLYWCH1, ENSG00000289281, CLDN6, BICDL2, NLRC3, DNASE1, CREBBP, ADCY9,
GLIS2-AS1, UBALD1, ENSG00000261442, RNU7-99P, U95743.1, MIR193BHG, MIR365A, AC009152.6, ENSG00000260352, VPS35L, CRYM, SMG1P3, LINC02175, NPIPB8, CD19, ENSG00000291188, ENSG00000279106, ZNF771, SEPHS2, AC116348.3, ZNF747, AC002310.2, ENSG00000288983, PRR14, BCL7C,
MIR762, AC135048.2, ZNF843, ENSG00000260724, ENSG00000214581, ENSG00000287163, ENSG00000261725, LINC02169, AC018553.2, AC109462.1, AC007336.1, ENSG00000279523, AC009102.1, AC009102.4, MT1E, SPMIP8, LINC00922, ELMO3, SLC9A5, PLEKHG4, ENSG00000260441, AC099521.1, AC099521.3, RNU4-36P, ENSG00000260860,
ZNF23, ENSG00000247324, AC010547.2, GLG1, ENSG00000280152, AC009054.1, TMEM231, KARS1, ENSG00000166848, ENSG00000287194, CDYL2, GAN, ENSG00000289067, ENSG00000279681, HSDL1, DNAAF1, ENSG00000279907, C16orf95, C16orf95-DT, FBXO31, BANP, MIR5189, SPATA2L, FANCA, TUBB3,
AC092143.2, GLOD4, MRM3, AC090617.3, RN7SL33P, CLUH, OR1E2, TRPV3, MED11, AC091153.4, VMO1, ENSG00000280254, ENSG00000230201, ZNF594, ZNF594-DT, RABEP1, SMIM48, KCTD11, TMEM95, ATP1B2, RNF227, HS3ST3A1, COX10, COX10-DT, AC005224.1,
ENSG00000251537, AC005324.5, NCOR1, USP32P1, RAI1, ENSG00000290659, ENSG00000263045, ENSG00000265453, NLK, TNFAIP1, IFT20, H3P41, RPL23A, TLCD1, AC010761.6, DHRS13, LOC100421028, ENSG00000263370, AC104564.5, SLC6A4, AC007923.4, ENSG00000264300, ENSG00000287506, AC004147.1, CCL7,
UNC45B, SLFN11, CCL14, ENSG00000289110, YWHAEP7, ENSG00000280177, GSDMA, RAPGEFL1, RNA5SP441, KRT12, ENSG00000248807, KRTAP29-1, KRTAP16-1, MIR6510, EZH1, RN7SL258P, MEIOC, ENSG00000291175, AC068234.3, AC018521.6, SLC35B1, AC015795.1, CACNA1G, AC005920.4, AC005920.1,
AC005920.3, COX11, STXBP4, MMD, DGKE, RNU6-1158P, DYNLL2, CCDC47, TCAM1P, LOC101928045, LINC01482, LINC01483, TMEM94, CASKIN2, SMIM5, PRCD, MIR636, AC111182.2, CHMP6, TMEM105, NPB, PCYT2, PYCR1, ENSG00000288807, ENSG00000279143,
LINC01925, AP001178.1, AC019183.1, AP002478.2, ENSG00000264000, ARHGAP28, LOC101927188, PTPRM, AC006566.2, MIR6788, ENSG00000267199, SPIRE1, LAMA3, ENSG00000264193, AC007996.1, LOC105372042, CDH2, ENSG00000265008, ENSG00000225253, ENSG00000279366, SMAD7, AC044840.1, RAB27B, CCDC68, ENSG00000267712,
LOC105372132, AC104365.3, AC090213.1, MC4R, RNF152, SERPINB5, SERPINB2, SERPINB10, RPS2P6, NETO1, ENSG00000263958, LINC02864, TIMM21, FBXO15, RN7SL551P, CYB5A, AC090398.2, AC090338.1, AC103808.3, ENSG00000280205, ENSG00000276397, MBP, AC107892.1, ENSG00000263146, SALL3,
ADNP2, ENSG00000290166, CBARP, ATP5F1D, AC006538.3, TLE2, TLE5, SMIM24, ENSG00000252408, TJP3, ENSG00000289254, ENSG00000290068, NDUFA11, ENSG00000267740, RANBP3, RANBP3-DT, SH2D3A, ENSG00000267852, ENSG00000269711, ZNF426, ZNF426-DT, LOC124900430, RPL10P15, ENSG00000167807, FDX2,
ENSG00000267303, CARM1, LDLR, TSPAN16, ZNF491, AC008543.5, ZNF69, ENSG00000213297, ZNF625, PRDX2, RNASEH2A, ENSG00000267417, NFIX, NACC1, AC005546.1, PODNL1, DCAF15, ENSG00000141858, AKAP8L, PGLYRP2, ENSG00000225067, AC008764.5, ANO8, MVB12A, AC010319.3,
MAP1S, SLC5A5, KCNN1, CILP2, ZNF682, ZNF429, ENSG00000283403, UQCRFS1, UQCRFS1-DT, AC020912.1, CEBPA, CEBPA-DT, AC010485.1, ZNF599, MIR6887, KMT2B, TBCB, POLR2I, ZFP82, ENSG00000268083, TIMM50, SELENOV, EID2, LGALS17A, ENSG00000278813,
DYRK1B, MAP3K10, AC010271.2, LINC01480, ENSG00000268997, ATP1A3, ENSG00000285505, MEGF8, L34079.3, ZNF576, SRRM5, ENSG00000267173, ZNF285, NECTIN2, APOE, APOC1P1, MARK4, ERCC2, MIR769, PGLYRP1, LOC105372424, ENSG00000269151, KDELR1, AC022154.1, CGB2,
DKKL1, SLC17A7, MIR4750, MIR4751, ZNF473-AS1, MYBPC2, GARIN5A, EMC10, LRRC4B, SNORD88B, TMEM277P, KLKP1, ZNF649, ZNF836, ENSG00000267827, AC010320.1, ZNF610, LOC122539214, ZNF600, LILRB3, ENSG00000186152, ENSG00000267706, SBK3, ENSG00000267689, ZFP28,
ZFP28-DT, PEG3, ZNF329, ZSCAN22, LOC105372480, A1BG-AS1, ZNF132, ENSG00000269473, ENSG00000188765, AC010729.2, ENSG00000235665, MBOAT2, ENSG00000290023, AC010969.2, FLJ33534, CIMIP5, RNA5SP84, LPIN1, NT5C1B, NT5C1B-RDH14, WDR35, WDR35-DT, MATN3, LAPTM4A, ENSG00000223734,
LOC107985792, PFN4, ENSG00000276087, CIB4, AC013403.2, OST4, ABHD1, LCLAT1, AL133243.3, BIRC6-AS2, RASGRP3, ENSG00000235848, ENSG00000235586, ENSG00000288992, LINC01914, DYNC2LI1, AC009236.1, SOCS5, ENSG00000222005, STPG4, CALM2, ENSG00000273269, RNU4-49P, NRXN1, ENSG00000235937,
EML6, LOC124900537, ENSG00000232713, MIR4433B, MEIS1-AS2, LOC101927661, PROKR1, ANTXR1, SNRNP27, MXD1, ENSG00000258881, DYSF, ALMS1P1, TET3, AC005041.4, HK2-DT, AC013716.1, TMSB10, RNU1-38P, RNU2-63P, LOC105374852, ANKRD36C, CNNM4, FAM178B, AC092636.1,
ENSG00000230140, IL33R, AC007278.2, ECRG4, CCDC138, PGM5P4-AS1, RABL2A, RPL23AP7, CCDC93, ENSG00000279227, ENSG00000213239, ELOAP1, AC023347.1, ENSG00000290113, LINC02572, ENSG00000286957, ENSG00000227632, LINC03124, MIR5590, LCT-AS1, AC068492.1, AC114763.2, ENSG00000273537, RPL17P12, ENSG00000228848,
LOC105373682, RBM43, RIF1, FMNL2, PLA2R1, FAP, SCN2A, SCN1A, RN7SL813P, METTL5, ENSG00000228507, LINC01960, RPL21P31, HOXD9, HOXD1, HAGLR, MIR7704, NRAL, AC079305.1, OSBPL6, PDE1A, LOC124900540, AC093639.2, ENSG00000224063, ENSG00000226553,
ASNSD1, ASDURF, ENSG00000286165, STAT4, SLC39A10, RN7SL820P, MARS2, MPP4, ENSG00000289026, NOP58, SNORD70, ENSG00000232994, PARD3B, VPS26CP1, ERBB4, ABCA12, PECR, TMEM169, ENSG00000233581, PRKAG3, FEV, CRYBA2, SPEGNB, RNU1-93P, EFHD1,
AC013726.1, USP40, ENSG00000279809, AGAP1-IT1, LOC105373953, SNED1, PDCD1, CSNK2A1, LINC00658, LOC124904863, ENSG00000182621, RBBP9, DTD1, AL121761.1, ENSG00000289590, LINC00261, ENSG00000282870, ENSG00000282995, LOC107985433, FRG1BP, LINC00028, BPIFB4, NECAB3, AL121906.1, ZNF341,
LOC124904890, PHF20, ENSG00000232406, SNORA71D, LOC124904975, ARHGAP40, ACTR5, MAFB, RNA5SP484, ENSG00000132832, MATN4, TNNC2, SNX21, MMP9, NCOA3, AL049541.2, KRT18P4, LOC105372686, CTCFL, ENSG00000225806, SLC17A9, DNAJC5, ZNF512B, AF127577.3, AP000432.1,
ENSG00000244676, MAP3K7CL, ENSG00000232118, RPL8P2, ENSG00000227840, AP000254.2, EVA1C, PAXBP1, LOC124900470, ENSG00000224427, OLIG2, DNAJC28, LOC124905013, ENSG00000214889, ENSG00000279365, LOC105369308, MIR6508, FAM3B, ZNF295-AS1, SLC37A1, AP001053.1, CSTB, AGPAT3, AP001056.1, S100B,
ENSG00000289511, ENSG00000285045, GAB4, AC016027.3, AC008079.1, AC004471.1, SLC25A1, ZNF74, ENSG00000290981, LZTR1, AC002470.1, AP000553.9, ENSG00000263366, IGLV1-44, IGLV1-36, ENSG00000253779, ENSG00000278667, IGLV3-6, ENSG00000223679, ZNF70, KIAA1671, AL020994.1, AL049536.1, GAS2L1, LOC102723305,
AC004882.3, RPL36P17, CASTOR1, ENSG00000249590, AC004542.1, AC005005.4, INPP5J, YWHAH, RFPL2, AL049747.1, Z95114.4, APOL3, ENSG00000272694, ENSG00000291015, TPTEP2-CSNK1E, JOSD1, APOBEC3F, PDGFB, SEPTIN3, Z99716.1, WBP2NL, ENSG00000231801, NUP50, ATXN10, AL121672.3,
ENSG00000182257, MIR6821, ADM2, AC000050.1, ITPR1-DT, BHLHE40-AS1, ENSG00000226022, LOC105376944, OGG1, FANCD2OS, TIMP4, ZNF385D-AS1, UBE2E2-DT, LRRC3B, KLHL25P1, OSBPL10-AS1, ENSG00000235424, CRTAP, AC112211.1, STAC, AC126118.1, RPSA, ENSG00000230757, ZNF620, CCK,
ENSG00000232354, CCDC13-AS2, SNRK, RPL18AP9, ZNF501, KIAA1143, CDCP1, CXCR6, ENSG00000226933, LINC02009, CRIPTO, ELP6, MIR4443, BSN, BSN-DT, AMIGO3, INKA1, HEMK1, TEX264, LOC124906237, IQCF3, PARP3, RRP9, TWF2-DT, GNL3,
ITIH4, STIMATE, STIMATE-MUSTN1, ENSG00000272305, TKT, RNU6-1181P, SLMAP, FAM107A, FRMD4B, AC104435.2, MTCO3P47, RNU2-64P, HTR1F, ENSG00000184220, LRRC58, FSTL1, EAF2, IQCB1, PARP14, 7SK, ALG1L1P, UROC1, TXNRD3, ENSG00000280053, ABTB1,
RNU2-37P, RUVBL1-AS1, EEFSEC, ENSG00000242062, GP9, COPG1, H1-10, ENSG00000206417, ENSG00000250129, SRPRB, PCCB, STAG1-DT, NME9, FOXL2, FOXL2NB, AC010181.2, RASA2, GK5, CPA3, AC117386.2, MED12L, RNA5SP145, P2RY13, AADACP1, RAP2B,
LOC124900552, MISO1, AC104472.5, GPR79P, SPTSSB, ENSG00000240704, LOC102724479, FNDC3B, ECT2, ANAPC15P2, AC007953.1, PEX5L, CCDC39, CCDC39-AS1, MCF2L2, YEATS2, EPHB3, MIR548AQ, CCDC50, MB21D2, ATP13A3, ENSG00000231770, MIR6829, AC124944.3, SDHAP1,
RNU6-910P, RNU6-621P, AC079140.6, ZNF519P4, ATP5ME, MYL5, PCGF3, IDUA, RNF212-DT, SPON2, MAEA, AC147067.1, TNIP2, ENSG00000278778, DOK7, ENSG00000250986, ENSG00000245468, ZNF518B, ENSG00000287154, MIR572, ENSG00000250634, ENSG00000249930, CD38, QDPR, LAP3,
KCNIP4, ENSG00000244538, ANAPC4, AC092436.3, AC110790.1, PSME2P4, AC021860.1, KLF3, FAM114A1, MIR574, RNU6-1112P, LOC124900183, NSUN7, ENSG00000287182, SHISA3, AC027271.1, LRRC66, RN7SL822P, SRD5A3, ENSG00000288695, RN7SL357P, SPINK2, EPHA5, EPHA5-AS1, ENSG00000270257,
LOC124900175, ENAM-AS1, JCHAIN, CXCL1, RN7SL218P, EPGN, AC098825.1, AC025244.1, AC107072.1, ENSG00000289379, PAQR3, CFAP299, COPS4, LOC100419572, KLHL8, AC131944.1, ENSG00000248511, ENSG00000260641, SLC9B1, SLC9B2, CENPE, CXXC4, FAM241A, ARSJ, CIR1P2,
ENSG00000260404, METTL14, METTL14-DT, ENSG00000273007, FAT4, LOC101927259, AC093916.1, ENSG00000250195, RNU6-1074P, RPSAP36, ENSG00000249741, HHIP-AS1, ZNF827, NR3C2, ENSG00000278880, AC098679.5, SPOCK3, ENSG00000288728, GLRA3, AC084871.1, RNA5SP174, LRRC14B, ENSG00000225138, AC026787.1, LINC02112,
ANKH, BASP1-AS1, LOC100533667, PDZD2, RNU7-130P, ENSG00000250455, ENSG00000249071, LINC00604, TTC33, MRPS30, SNX18, LOC124900976, ENSG00000264281, RNA5SP185, ERCC8, NDUFAF2, RNU6-661P, CWC27, SREK1, AC025442.1, LOC105379003, LOC101928924, AC063979.2, AC074132.1, RFESD,
ENSG00000250362, MIR583HG, PCSK1, AC008906.1, AC008906.2, ENSG00000248867, SEMA6A-AS2, AC016556.1, ENSG00000248752, LMNB1, ENSG00000231585, ENSG00000281938, ENSG00000235775, AC063976.1, ENSG00000280104, SKP1, MIR3661, ENSG00000272772, RNU6-757P, AC008406.2, MACROH2A1, TIFAB, SMAD5-AS1, ENSG00000274934, ENSG00000287067,
MYOT, CDC23, REEP2, PSD2-AS1, PCDHA7, SPRY4, KCTD16, POU4F3, PDGFRB, THG1L, AC025437.4, AC136424.2, GABRG2, LOC100419716, FBLL1, RANBP17, SH3PXD2B, GPRIN1, ZNF346, COL23A1, CLK4, AC136628.1, MRNIP, MRNIP-DT, ENSG00000233937,
AL035696.1, LINC03066, AL359852.2, NRN1, ENSG00000288860, PAGE4P1, TMEM170B, ENSG00000237786, RNF182, LINC01108, DEK, ENSG00000225832, AL133268.3, U91328.2, ENSG00000291336, H2AC6, H2AC7, H2BC7, ENSG00000282988, H3C5P, H3C6, H4C8, ENSG00000289447, LOC101928743, H2AC11,
LOC100131289, H4C12, ENSG00000286819, Z98745.2, LINC03003, ENSG00000288805, ENSG00000290047, HCP5, ENSG00000233902, VWA7, CYP21A2, HLA-DMB, CUTA, MIR3934, SCUBE3, ZNF76, ARMC12, ENSG00000232909, TBC1D22B, TMEM217, TMEM217B, ENSG00000204110, KCNK17, ENSG00000218809, MDFI,
TAF8, GUCA1A, PEX39, TJAP1, LINC01512, TMEM63B, MRPL14, HSP90AB1, ENSG00000237530, LINC01564, ENSG00000262566, ENSG00000237643, SDHAF4, ENSG00000285844, COL12A1, RNU6-155P, MEI4, ENSG00000217786, LINC01611, ENSG00000280232, FHL5, POU3F2, FBXL4, RNU6-770P, DDO,
FYN-DT, LINC02541, HS3ST5, VGLL2, ENSG00000287253, TBC1D32, HSF2, SMPDL3A, TRDN-AS1, TMEM244, TAAR2, VNN3P, TCF21, ALDH8A1, ENSG00000216519, OLIG3, PERP, ENSG00000236822, STXBP5, LATS1, LOC645967, SYNE1, SYNE1-AS1, LOC105378066, OPRM1,
LOC101928868, ENSG00000288520, ENSG00000205625, LOC115308161, LOC102724087, ENSG00000112541, PHF10, RPL12P23, LOC442497, PDGFA-DT, GET4, AC073957.1, PSMG3, PSMG3-AS1, ENSG00000236712, BZW2, AC073333.1, BRWD1P3, AC004543.1, ITGB8-AS1, ENSG00000231525, RPL12P10, ENSG00000226329, LOC124901858, ENSG00000214869,
HOXA3, HOXA4, ENSG00000272801, ENSG00000273433, HOXA9, HIBADH, SCRN1, AC007285.2, ENSG00000228015, SEPTIN7-DT, ENSG00000225739, RNU6-565P, TRGJ2, ENSG00000231916, TRGV8, TRGV2, YAE1-DT, YAE1, ENSG00000289403, BLVRA, POLR2J4, ENSG00000273432, ENSG00000290872, POLD2, DDX56,
ZPBP, ENSG00000287521, LINC01446, SUMF2, LOC100533634, ENSG00000232546, ENSG00000289059, MAGI2, SEMA3E, SEMA3D, RUNDC3B, DBF4, SLC25A40, BET1, PDK4, AC004893.3, COPS6, ENSG00000235333, AC092849.2, LRCH4, ACTL6B, UFSP1, ENSG00000239969, NAPEPLD, PMPCB,
ENSG00000280439, CCDC71L, DOCK4, ZNF277, PPP1R3A, FOXP2, LINC01393, ST7-OT4, ST7-AS1, ENSG00000273571, ENSG00000273596, ENSG00000288635, ENSG00000280347, ARF5, ENSG00000240790, SND1, LOC100506937, RN7SKP223, LOC124900243, RPL17P27, IFT56, PARP12, RAB19, FAM131B, ZYX,
TCAF1, ENSG00000290816, AC073314.1, KRABD3, TMEM176A, TMEM176B, AGAP3, ENSG00000214106, GS1-24F4.2, XKR5, ENSG00000233531, MSRA, ENSG00000260093, AC079200.1, ENSG00000253695, PINX1, REEP4, RN7SL303P, ENSG00000254002, CLU, MIR6843, RNU6-1086P, MIR3622B, ENSG00000279302, MIR3622A,
ZNF395, ENSG00000290005, EXTL3, AC026979.3, ENSG00000253377, AC067838.1, AC124067.2, ZNF703, RNU6-988P, AC113133.1, MIR486-1, MIR486-2, VDAC3, HOOK3, RNU6-656P, RNU6-519P, PPDPFL, ENSG00000254314, RNU6-1331P, UBXN2B, CA8, AC113143.3, ASPH, MIR4470, ENSG00000253894,
CYP7B1, AC104232.3, UBE2W, ENSG00000258677, ENSG00000286113, RPS3AP32, ENSG00000253777, HNF4G, ZFHX4-AS1, ENSG00000254352, FABP4, SLC10A5, C8orf88, AC087439.2, TMEM67, RNU6-1209P, LINC01298, UQCRB, UQCRB-AS1, AP002982.2, OSR2, ENSG00000237704, ENSG00000212994, ENSG00000250929, ENSG00000285982,
ENSG00000253582, ANGPT1, AC108136.1, AC016405.2, AC104316.2, CCAT2, CASC8, RNVU1-32, AF228727.1, MIR7848, ENSG00000280303, AC134682.1, PSCA, LY6E, ENSG00000264668, ENSG00000272172, GRINA, HGH1, CATSPERQ, ENSG00000271698, KIFC2, ENSG00000231808, ENSG00000229875, SPATA6L, INSL6,
RPL23AP57, MAHAC, AL354707.1, RNU6-319P, BNC2-AS1, ENSG00000285169, AL591222.1, ENSG00000277653, ENSG00000227607, LINC03106, AL163192.1, LINGO2, ACO1, UBE2R2-AS1, ENSG00000288583, ARHGEF39, TPM2, TMEM8B, HINT2, RNU7-124P, ENSG00000237557, TRPM3, GDA, RNU6-445P, H3P32,
ENSG00000290551, ENSG00000235819, CKS2, LOC124902324, ENSG00000279503, AL355607.1, AUH, FBP1, HABP4, KRT18P13, TRIM14, CORO2A, ALG2, KLF4, CTNNAL1, EPB41L4B, ENSG00000225513, SUSD1, RPL32P22, ZNF883, ENSG00000291094, ADGRD2, AL356309.2, AL450263.1, PTGES2-DT,
ODF2-AS1, ENSG00000179082, EXOSC2, PRRC2B, SLC2A6, LINC02846, GPSM1, DKFZP434A062, C9orf163, NOTCH1, LCN10, ABCA2, EHMT1, ARRDC1-AS1, AKAP17A, WWC3, FRMPD4, ENSG00000229083, LINC01203, ENSG00000233357, MOSPD2, FANCB, PIGA, REPS2, PDHA1,
PRDX4, MIR548F5, RNU7-7P, MID1IP1, RPS11P7, LINC03053, ATP6AP2, RBM39P1, JADE3, NDUFB11, RBM10, AC231533.1, RNU6-29P, ACAA2P1, PIM2, TFE3, CCDC22, ENSG00000230216, SHROOM4, AL591212.1, HSD17B10, TRO, VCF2, LOC100421746, SPIN3,
AMER1, LOC105373244, ENSG00000273974, ENSG00000275254, ENSG00000275625, ENSG00000179031, ENSG00000225839, ARMCX1, ARMCX6, LOC100420247, LL0XNC01-250H12.3, ENSG00000289923, ENSG00000289365, ENSG00000289870, HTR2C, EEF1GP5, MIR766, ENSG00000290163, ENSG00000237331, RNU6-122P, ENOX2, RTL8C, CT45A10, MAP7D3, MAGEC1,
LOC100420228, VMA21, AF274853.1, ENSG00000063587, PLXNA3, EEF1A1P31, SPRY3, ENSG00000289826, NLGN4Y, TXLNGY, KDM5D, KDM5D-DT, ENSG00000225880, LINC01128, SAMD11, LOC100288175, C1orf159, TNFRSF18, DVL1, TMEM52, PRKCZ, ENSG00000227589, GPR153, HES2, ESPN,
NOL9, TAS1R1, PHF13, RNU1-8P, TNFRSF9, ENSG00000232208, SPSB1, BX323043.1, LINC02606, ENSG00000238173, NPPA, ENSG00000275915, AL357835.1, DHRS3, ENSG00000288927, KAZN-AS1, FHAD1, ENSG00000224321, AL590644.1, PADI4, ENSG00000230035, ENSG00000225387, AL137127.1, SLC66A1, PLA2G2A,
VWA5B1, KIF17, NBPF3, KDM1A, RNU6-135P, MIR378F, CLIC4, ENSG00000255054, ZNF593OS, CATSPER4, ENSG00000224129, RN7SL165P, AHDC1, ENSG00000233975, ENSG00000231344, OPRD1, AC092265.1, ENSG00000231251, MIR4420, COL16A1, ADGRB2, ZBTB8A, SYNC, AZIN2, RNA5SP42,
GJA4, ENSG00000236274, AGO4, OSCP1, CSF3R, AL929472.3, AL442071.1, BMP8A, OXCT2, BMP8B, LOC101929536, MFSD2A, AL031985.3, AL603839.1, RIMS3, AL031289.1, CITED4, AL445933.2, HIVEP3, ENSG00000233708, C1orf210, MPL, KDM4A, ENSG00000284989, ST3GAL3,
SLC6A9, MIR5584, POMGNT1, FAAH, DMBX1, LINC01738, TRABD2B, SPATA6, FAF1-AS1, ENSG00000230604, RAB3B, GPX7, AL355483.1, SLC25A3P1, ENSG00000288527, YIPF1, AL357673.2, AL035415.1, FAM151A, ENSG00000290013, CYP2J2, LOC101926964, AC099791.3, LINC00466, MIR6068,
ALG6, LEPR, LEPROT, SGIP1, DEPDC1, DEPDC1-AS1, ENSG00000224493, ENSG00000233099, IFI44, RPL23P3, ADGRL2, TTLL7, MCOLN2, SYDE2, GBP4, AC099063.4, ENSG00000284637, GBP6, RNU6-970P, RN7SL440P, AC092802.2, PLPPR4, AC104457.2, DPH5, RNU6-352P,
ENSG00000228347, ENSG00000270342, SARS1, PSRC1, SORT1, ATXN7L2, GSTM3, ENSG00000283999, ENSG00000237415, AL360270.2, OVGP1, RAP1A, RNU6-151P, RHOC, MAGI3, AL591742.2, RPL26P10, RNY1P13, MAB21L3, ENSG00000228453, HSD3B2, GAPDHP74, AL592494.1, PRKAB2, GJA5,
RNVU1-7, NBPF11, ENSG00000274265, ENSG00000234232, ENSG00000226500, H2BC18, H3C13, H2AC20, PRPF3, RN7SL600P, BNIPL, SELENBP1, CGN, RPS10P6, AL391335.1, THEM4, AL450992.3, FLG, IVL, RN7SL44P, S100A14, RNU6-239P, ENSG00000278694, LENEP, ENSG00000289103,
EFNA1, ARHGEF2-AS1, UBQLN4, GLMP, NTRK1, KIRREL1, AL138899.1, OR10R1P, MIR4259, ENSG00000287040, LINC01133, IGSF8, FCGR2B, OLFML2B, STYXL2, AL359962.3, RPL4P3, ENSG00000270084, KIAA0040, ASTN1, LOC128071543, LHX4, LINC01686, AL445228.1, RNU7-183P,
RPS3AP9, RGS2-AS1, AC105941.1, RPL34P6, LOC101929305, CSRP1-AS1, SYT2, ENSG00000235449, KDM5B, LAX1, AL592146.2, LOC124900453, SLC60A1, AVPR1B, AVPR1B-DT, RUMY1, SRGAP2, AL445493.3, ENSG00000225712, SERTAD4, ENSG00000203706, TRAF5, BATF3, KRT18P12, ESRRG,
AL356364.1, BPNT1, ENSG00000226226, MTARC2, MTARC1, ENSG00000286231, HLX, ENSG00000289142, HLX-AS1, RNU6-403P, ENSG00000227925, CAPN2, DNAH14, LOC102723834, ENSG00000275406, ZNF678, H2BC27P, ENSG00000282111, ENSG00000290037, LOC124904542, PGBD5, LOC124904544, C1orf198, ENSG00000223393, TARBP1,
AL161640.2, RNY4P16, ENSG00000289628, OPN3, CHML, AL133390.1, ENSG00000215800, LINC02774, CATSPERE, KIF26B, ENSG00000238224, SMYD3-AS1, ENSG00000235021, ZNF124, LOC102724446, OR2T29, ENSG00000224521, DDX20P1, ENSG00000229672, LINC00705, AKR1C1, AL732437.1, IL15RA, SDCBPP1, ENSG00000212743,
ENSG00000289897, ENSG00000228027, LOC105376412, PROSER2-AS1, SEPHS1, ENSG00000289585, C1QL3, ST8SIA6, PRPF38AP2, ENSG00000229190, ENSG00000235020, RNU6-1141P, SPAG6, LOC124902392, GAD2, MIR8086, ENSG00000288874, AL359532.1, ARHGAP12, PARD3, ENSG00000271335, AL132657.1, RNU6-795P, ENSG00000223746, LINC02658,
MARCHF8, MSMB, AC069547.2, AL117341.1, SGMS1, MBL2, CCDC6, ARID5B, JMJD1C-AS1, ENSG00000228065, LRRTM3, ENSG00000289325, RNU6-1250P, RUFY2, KIFBP, PPA1, TBATA, UNC5B, UNC5B-AS1, CHST3, MRPS16, ENSG00000227540, POFUT4, ENSG00000279689, AC063962.1,
ENSG00000272692, AC010997.5, ENSG00000278992, ENSG00000225652, AL731555.1, ENSG00000235924, TMEM254, ENSG00000230091, ENSG00000279359, ENSG00000270874, AL136982.2, AL157893.2, ENSG00000275015, ENSG00000224289, AL365434.1, ENSG00000224851, PPP1R3C, RNY3P12, ENSG00000237885, TLL2, RNA5SP324, SLIT1-AS1, LOC112268065, NKX2-3, ENSG00000231188,
HPS6, PITX3, MIR146B, ENSG00000278498, ENSG00000273485, NEURL1, RN7SL524P, PDCD4, ENSG00000203497, LOC101927692, FHIP2A, CACUL1, RPL17P36, GRK5, RN7SL846P, AC025947.1, DMBT1, ACADSB, OAT, FANK1-AS1, INSYN2A, LOC124900609, ENSG00000226900, INPP5A, PRAP1,
ECHS1, AL360181.4, PAOX, PTDSS2, EPS8L2, TOLLIP, TOLLIP-DT, MOB2, CTSD, ENSG00000230834, MIR7847, CD81-AS1, ART5, ENSG00000255232, RRM1, TRIM68, OR51C4P, OR51T1, AC113331.1, HBD, ENSG00000229988, ENSG00000290652, ENSG00000229093, OR51B2, OR56A5,
SNORA3A, SWAP70, LOC101928008, IRAG1, ENSG00000270897, KC877392.1, GALNT18, ENSG00000290083, SPON1, KCNJ11, MRGPRX10P, ENSG00000255270, AC090707.2, ENSG00000276530, LINC02721, AC090692.1, LDLRAD3, AL136146.2, IFTAP, AC068205.2, ALX4, LOC105376650, AC103855.3, ENSG00000255519, CHRM4,
CSTPP1, SLC39A13-AS1, PSMC3, KF459542.1, ENSG00000271543, NUP160, PTPRJ, PHKG1P3, OR4C16, OR4C6, OR8K2P, OR8J1, MIR130AHG, ENSG00000290827, ZFP91, ENSG00000255073, ENSG00000289635, AP000777.2, CCDC86-AS1, PGA3, RPS2P37, ASRGL1, AP001363.2, AP001160.3, AP001160.4,
RNU2-2, CHRM1-AS1, MACROD1, BAD, GPR137, KCNK4, MIR7155, LINC02723, PYGM, TM7SF2, AP003068.1, SLC22A20P, ENSG00000277599, RELA-DT, GAL3ST3, NPAS4, LRFN4, RPS6KB2, FAM86C2P, CHKA, ENSG00000255236, KMT5B, AP003096.1, LINC02753, FAM86C1P,
ENSG00000291186, ENSG00000238048, LINC01537, RNU7-105P, ARHGEF17-AS1, MRPL48, AP003717.1, AP001972.4, AP003031.1, LRRC32-AS1, AP001189.3, KCTD21-AS1, GAB2, MIR708, AP001978.1, RAB30-DT, ENSG00000255003, ENSG00000271318, LOC100420680, RPS3AP42, MIR548L, FUT4, ENSG00000270578, ENSG00000270689, MIR1260B,
MIR3920, ENSG00000256035, LINC02550, MIR4491, ENSG00000288070, CADM1, ENSG00000256717, ENSG00000279771, FXYD6, SCN4B, MPZL2, CD3E, RNU6-1157P, NLRX1, MFRP, OR6X1, OR8D1, ENSG00000229254, ESAM, LOC403312, ENSG00000279358, ARHGAP32, BARX2, MIR8052, LOC105369576,
MIR4697, IGSF9B, ENSG00000289399, IQSEC3, ENSG00000151067, DCP1B, AC005342.1, ENSG00000256030, TEX52, TSPAN9, THCAT155, CCND2, ENSG00000285901, AC005906.2, NTF3, AC005845.1, PIANP, ENSG00000235868, APOBEC1, ENSG00000176654, ENSG00000284697, FAM66C, ENSG00000249790, A2MP1, GABARAPL1,
TAS2R12P, LOC100420583, DDX55P1, LOC101929053, ENSG00000255749, AC007529.2, AC092793.1, AC092110.1, ENSG00000283582, AC019209.3, RASSF8-AS1, ENSG00000247903, RN7SKP15, ENSG00000244712, AC012150.2, AC009318.2, ERGIC2, LINC02400, ENDOU, ENSG00000279840, ASB8, ANP32D, LYLDT1, OR5BS1, DDN,
DDN-AS1, DHH-AS1, ENSG00000291295, FAIM2, DIP2B, RPL35AP29, FIGNL2, ENSG00000257343, BTBD10P1, ENSG00000257389, RNU6-333P, SLC61A1, AC076968.1, ENSG00000275589, HOTAIR, HOXC9, HOXC-AS2, HOXC5, AC023794.6, MIR148B, ENSG00000258086, ITGA5, AC027287.2, ENSG00000237493, ENSG00000144785,
CNPY2, ZBTB39, NAB2, AC137834.2, ENSG00000287908, B4GALNT1, MARCHF9, LOC100506869, AC078814.1, ENSG00000255700, LINC02454, HMGA2, RPSAP52, IRAK3, AC073530.1, GGTA2P, ENSG00000251301, AC020656.2, FAABTP, AC089984.1, PHLDA1, NAP1L1, LNCOG, ENSG00000289040, SYT1,
ENSG00000257894, SLC6A15, ENSG00000258173, TMTC3, CEP290, RNU6-148P, MRPL2P1, ENSG00000257725, LINC02412, ENSG00000186076, ENSG00000257360, ARL1, AC063948.1, AC084398.2, ASCL1, ENSG00000257994, NFYB, KRT18P20, NOPCHAP1, C12orf75-AS1, ENSG00000257611, ENSG00000277715, ENSG00000257951, RN7SKP250, IFT81,
RN7SL769P, ENSG00000241286, OAS2, RNU6-1188P, AC079384.2, SUDS3, LOC124903031, TMEM233, AC004263.1, ENSG00000289401, OASL2P, ENSG00000286586, RHOF, CFAP251, PITPNM2, AC145423.3, ENSG00000280300, ENSG00000279527, ENSG00000278973, ENSG00000280444, AC073593.2, DHX37, ENSG00000249345, AC079949.3, ENSG00000256209,
PXMP2, POLE, ENSG00000256632, ZNF605, LOC124903064, LINC00408, GJA3, SKA3, MRPL57, ENSG00000235438, ZDHHC20, FGF9, ENSG00000289860, LINC00540, LOC124903134, TNFRSF19, ENSG00000196593, ENSG00000225674, CPAP, ENSG00000279149, B3GLCT, AL139081.1, LINC02343, ENSG00000215483, MIR621,
SUGT1P3, ENSG00000225727, AL138963.4, SLC25A30, LINC01198, ENSG00000285576, LOC112268117, ENSG00000205105, LRCH1, ENSG00000289900, MLNR, ENSG00000176882, SPRYD7, CCDC70, THSD1, LINC00458, DIAPH3-AS1, ENSG00000270856, LINC00355, RPSAP53, RNU4-10P, RPL7P44, EDNRB, OBI1-AS1, ENSG00000281721
